Abnormal Developmental Vascular Remodeling MP:0009577
Mus musculus, Enrichr library MGI Mammalian Phenotype Level 4 2024

Set type: genes associated with a phenotype
Resource: http://www.informatics.jax.org/

Genes (12):
Acvrl1, Arap3, Ccm2, Cep20, Cxcl12, Cxcr4, Efnb2, Erg, Piezo1, Slc13a4, Tjp1, Tmem100
